Organism: Mus musculus
Source: miEAA, GO Annotations indirect mature

microRNAs (2):
mmu-miR-190a-5p, mmu-miR-9-5p

microRNA set: GMP metabolic process (GO:0046037)
